REACTOME_FATTY_ACIDS
Mus musculus, MSigDB 2026.2.Mm, Reactome pathways

Fatty acids

Exact source: R-MMU-211935

Members (23):
Cyp4f40, Cyp4a12a, Adh7, Cyp4f39, Cyp2b10, Cyp2f2, Cyp4a32, Cyp4a12b, Cyp4a10, Cyp4a30b, Cyp2a22, Cyp4a14, Cyp2a4, Cyp4a29, Cyp2a12, Cyp4f18, Cyp4f15, Cyp4b1, Cyp2a5, Cyp4f14, Cyp2j6, Cyp2d22, Cyp4a31
